Organism: Canis lupus familiaris
Source: Gene Ontology annotations
Aspect: biological process
Evidence codes: IBA biological aspect of ancestor; IEA electronic annotation

Genes annotated directly (1):
- PNPLA1 (patatin like phospholipase domain containing 1): involved in, IBA; IEA

GO term: omega-hydroxyceramide biosynthetic process
The chemical reactions and pathways resulting in the formation of omega-hydroxyceramide/acylceramide.
Identifier: GO:0106342
Parent terms: is a ceramide biosynthetic process
